# Signaling by TGF-beta Receptor Complex

Organism: Rattus norvegicus
Source: Reactome, Enrichment Map gene sets
Note: members projected from human orthologs

Genes (74):
Tgif2, Hdac1, Itgav, Pard6a, Nedd8, Itga8, Smad3, Snw1, Mtmr4, Ltbp2, Ppm1a, Zfyve9, Ltbp1, Ltbp4, Men1, F11r, Trim33, Ubb, Smad7, Ltbp3, Tgfb1, Ncor2, Ccnc, Cbl, Tgfbr2,
Cdk8, Pmepa1, Prkcz, Tfdp2, Ube2d1, Itgb8, Furin, Ski, Tgfb2, Cdk9, Tgfb3, Ubc, Rps27a, Sp1, Ube2d3, Strap, Itgb5, E2f5, E2f4, Mapk1, Smurf1, Tfdp1, Rnf111, Smad4, Itgb6,
Smad2, Smurf2, Skil, Stub1, Pard3, Ccnt1, Itgb1, Itgb3, Tgif1, Tgfbr3, Ccnt2, Ube2m, Rhoa, Tgfbr1, Atp1b4, Mapk3, Bambi, Rbl1, Ubbl1, Nedd4l, Ccnk, Parp1, Wwtr1, Fkbp1a

Identifier: R-RNO-170834.1
